Organism: Candidozyma auris
Source: Gene Ontology annotations
Aspect: cellular component
Evidence codes: IEA electronic annotation

Genes annotated directly (2):
- CJI97_004222: part of, IEA
- B9J08_004158: part of, IEA

GO term: riboflavin synthase complex
An flavoprotein that catalyzes the reaction the breakdown of dimethyl(ribityl)lumazine to form riboflavin and ribitylamino-amino-dihydroxypyrimidine.
Identifier: GO:0009349
Parent terms: is a transferase complex
